Organism: Homo sapiens
Source: Enrichr library DepMap CRISPR GeneDependency CellLines 2023
Set type: genes whose CRISPR knockout reduces the fitness of a cancer cell line
Resource: https://depmap.org/

Genes (367):
BAZ1B, RGP1, MRPL17, ITGA1, PRR7, ERBB2, CAPN1, MAD1L1, MRPS18B, KRTCAP2, DEFB129, LMNB1, INTS15, NFE2L2, OR4N2, FUT4, TM9SF2, TMEM167A, TWF1, WWTR1, GRHL2, HUS1, ISYNA1, PRPF39, ERBB3,
H2AC7, POLG2, ALMS1, AKTIP, APOBEC3B, UBE3D, ARMC5, DRAP1, MUS81, SLC12A8, PABIR1, OR51V1, CD160, CEPT1, MRPL54, MAP3K3, ZC3H13, CCDC137, RNF181, CCNT1, CCL4, TEN1, KDR, LEMD3, S100A14,
FGFR1OP2, WDR76, LARP4, RARS2, ADRM1, PTTG1, BIRC6, SLC25A51, RBM10, PCK2, LEMD2, SLC25A5, BAP1, NISCH, BRD2, EFNA3, CCIN, FBLIM1, KIF2C, BRD7, CHTF8, YEATS2, ALG10B, ZNF593, RALGAPA1,
CACNA1G, SIGLEC11, CNOT9, LDLRAD1, TEKT2, CTC1, MRPL16, WDR73, C9orf50, ARPC2, SPTSSA, E2F4, SSH1, SSR2, PLA2G4D, AARS2, HOXD9, MT1X, TYRO3, TADA2A, SCYL1, RNF168, KATNA1, LIN9, THAP12,
NASP, OTUB1, GOLGA8R, ADPGK, MRPS25, KMT5B, SHC1, INS, PPCS, KNTC1, LRRC8E, NR2C2AP, GIGYF2, HYI, CNEP1R1, TEX14, UBE2Z, RAC3, MED24, COASY, SLC25A18, ITM2B, CCDC51, DTD2, WBP4,
CPAMD8, UNC50, IRF2BP2, SWSAP1, CTDNEP1, ASCC3, PGM5, SOX9, FAM50A, ATP5MC1, PNPLA6, FOXO3B, RBM5, SLFNL1, CENPX, WHAMM, STRN3, GAD1, THRAP3, C19orf44, XAGE3, USP18, MRPS28, HAAO, NAA30,
APH1A, SLC4A1AP, ZNRD2, SHLD2, PITRM1, HOXD13, ARPC5, TFAP4, CHTOP, NAF1, POU2F1, ZNF486, HEXIM1, EXT1, SLC35B2, KIF22, ISCA1, ANKRD65, YLPM1, OR1D5, MIF4GD, COA5, POLR2M, OTUD5, MRPS35,
MEAF6, C18ORF21, KATNB1, UBFD1, RHOA, OR10A4, COG7, BRAP, PRORP, METTL1, PRRC2A, GPX8, METTL17, LCE3A, PNMT, FNDC10, PDCD6IP, ARHGEF7, IGLON5, SOX2, METTL27, ILK, SPAG5, MRPS6, MRPS27,
SLIRP, IRS2, KLF5, TNPO1, COQ2, PYURF, ARMC10, RAB7A, TKT, TOX4, PTDSS1, TEKT4, VDAC2, MRPS30, LSM14A, HACL2, DDX1, MYBPC3, TRIM43, CENPP, CCDC12, HARS2, SNAI2, SLMAP, CHKA,
JOSD1, KLF16, HYDIN, ELOVL1, MRPL18, TIMM17A, RBM33, STAMBP, STUB1, TDRD5, C1orf122, TEPSIN, CDK6, MRPL50, C22orf39, ATP13A1, GET4, ENSA, UBR5, OR7G2, UBE2K, MAP1LC3B, MPRIP, CELF1, LUC7L2,
P2RY12, LRP1B, RDM1, EMC1, ATP5PO, ICE2, B4GALT3, PC, EPOP, SNAP29, ZRANB2, ZNG1A, LSM12, DNAJC10, NEMF, SLC39A5, SMURF2, ATP5PF, KRAS, EAF1, CTXN1, TENT4B, UGCG, MFSD1, MYBL2,
INTS10, STN1, VPS54, ARID1A, HOXC10, PPA2, MGST3, AP3B1, ATP23, MIB1, TMT1A, SETD1B, PIGH, NUDT16L1, MIEN1, B3GALT6, MARCHF9, EDC4, UBA6, CHTF18, TAF6L, GAGE12H, ZFC3H1, OR4C46, PCNX3,
UBE2V1, RBSN, JMJD6, VPS53, ZFP36L1, CASC3, CKS2, UBE2A, MARCHF5, XRCC2, H2AC25, GJA5, NFATC2IP, BTAF1, SOX10, CTDSPL2, OR4K1, PDCD5, SP9, NDUFB8, HNRNPA2B1, RBBP7, FUBP1, TLN1, MRPS26,
HLF, TIMM8A, TADA1, NFE2L3, SSBP1, PPIH, COG6, WARS2, USP24, LST1, AQP7, SLC25A38, RNF11, EFR3A, TAPT1, GOLGA8M, KCNA3, OR4D2, SLC25A1, LRRC1, YTHDF2, TIPRL, XRCC1, ZNF658, LRRC10B,
ZDHHC8, NDUFB4, SELENOH, OR5A2, STK3, HSF1, TDG, ZFP69, HAPSTR1, FKBP1A, POLQ, TM2D2, PIK3CA, SFT2D2, BIRC2, STRADB, GOLGA6B

Gene set: BICR 16
